61 genes down regulated by MERS and COVID-19 in Calu3 cells from two separate studies
Homo sapiens, Enrichr library COVID-19 Related Gene Sets 2021

Set type: gene sets from coronavirus studies: infection signatures, host interactors and screen hits
Resource: https://maayanlab.cloud/covid19/

Genes (61):
- ICMT (isoprenylcysteine carboxyl methyltransferase)
- TPX2 (TPX2 microtubule nucleation factor)
- CENPF (centromere protein F)
- RRM2 (ribonucleotide reductase regulatory subunit M2)
- MDH1 (malate dehydrogenase 1)
- DHFR (dihydrofolate reductase)
- HNRNPAB (heterogeneous nuclear ribonucleoprotein A/B)
- FAM81A (family with sequence similarity 81 member A)
- DBI (diazepam binding inhibitor, acyl-CoA binding protein)
- GINS4 (GINS complex subunit 4)
- DLGAP5 (DLG associated protein 5)
- GTSE1 (G2 and S-phase expressed 1)
- LDHB (lactate dehydrogenase B)
- CHRNA5 (cholinergic receptor nicotinic alpha 5 subunit)
- SPC24 (SPC24 component of NDC80 kinetochore complex)
- LMNB1 (lamin B1)
- SRSF2 (serine and arginine rich splicing factor 2)
- HSPE1 (heat shock protein family E (Hsp10) member 1)
- BCKDHB (branched chain keto acid dehydrogenase E1 subunit beta)
- SNRPD3 (small nuclear ribonucleoprotein D3 polypeptide)
- FDPS (farnesyl diphosphate synthase)
- IDH2 (isocitrate dehydrogenase (NADP(+)) 2)
- KIF20A (kinesin family member 20A)
- SPC25 (SPC25 component of NDC80 kinetochore complex)
- RNASEH2C (ribonuclease H2 subunit C)
- KIF23 (kinesin family member 23)
- ASF1B (anti-silencing function 1B histone chaperone)
- ANXA9 (annexin A9)
- SLBP (stem-loop histone mRNA binding protein)
- UPK1B (uroplakin 1B)
- ELOVL6 (ELOVL fatty acid elongase 6)
- IMP3 (IMP U3 small nucleolar ribonucleoprotein 3)
- AHSA1 (activator of HSP90 ATPase activity 1)
- CALM1 (calmodulin 1)
- PEBP1 (phosphatidylethanolamine binding protein 1)
- MRPL11 (mitochondrial ribosomal protein L11)
- CETN2 (centrin 2)
- ACSS2 (acyl-CoA synthetase short chain family member 2)
- COX8A (cytochrome c oxidase subunit 8A)
- CLDN2 (claudin 2)
- SPP1 (secreted phosphoprotein 1)
- CTDSPL (CTD small phosphatase like)
- ID2 (inhibitor of DNA binding 2)
- TUBA1B (tubulin alpha 1b)
- LYZ (lysozyme)
- BCL7C (BAF chromatin remodeling complex subunit BCL7C)
- COX5B (cytochrome c oxidase subunit 5B)
- CDCA3 (cell division cycle associated 3)
- TSPAN3 (tetraspanin 3)
- PGK1 (phosphoglycerate kinase 1)
- CENPA (centromere protein A)
- TMEM97 (transmembrane protein 97)
- ACAT2 (acetyl-CoA acetyltransferase 2)
- MVD (mevalonate diphosphate decarboxylase)
- AURKA (aurora kinase A)
- UBE2C (ubiquitin conjugating enzyme E2 C)
- LRRC45 (leucine rich repeat containing 45)
- CDKN3 (cyclin dependent kinase inhibitor 3)
- PGRMC1 (progesterone receptor membrane component 1)
- NDUFB11 (NADH:ubiquinone oxidoreductase subunit B11)
- TSPAN8 (tetraspanin 8)
